Organism: Sus scrofa
Source: miEAA, miRBase Seed family mature

microRNAs (3):
ssc-miR-148a-3p, ssc-miR-148b-3p, ssc-miR-152

microRNA set: CAGUGCA
